(1->3)-beta-D-glucan biosynthetic process
Candidozyma auris, Gene Ontology annotations

The chemical reactions and pathways resulting in the formation of (1->3)-beta-D-glucans, compounds composed of glucose residues linked by (1->3)-beta-D-glucosidic bonds.

Identifier: GO:0006075
Synonyms: 1,3-beta-D-glucan biosynthetic process; 1,3-beta-glucan anabolism; 1,3-beta-glucan biosynthesis; 1,3-beta-glucan formation; 1,3-beta-glucan synthesis; beta-1,3 glucan anabolism
Parent terms: is a (1->3)-beta-D-glucan metabolic process; is a beta-glucan biosynthetic process
Child terms with annotated genes: cell wall (1->3)-beta-D-glucan biosynthetic process (3)
Aspect: biological process
Evidence codes: IEA electronic annotation

Genes annotated directly (3):
- CJI97_001040: acts upstream of or within, IEA
- FKS2: acts upstream of or within, IEA
- CJI97_000983: acts upstream of or within, IEA

Further genes annotated to more specific terms (3):
PGA4, FKS1, B9J08_000384
